Organism: Homo sapiens
Source: ChEA3 tissue library, ovary
Content: genes co-expressed with the factor in samples of this tissue

Co-expressed genes (300):
OR8B8, AGGF1P5, CSNK1A1L, YWHAZP2, OR1D3P, AC097463.1, RP11-46P12.1, NUDT6, RP11-632K21.7, RP11-195C7.2, OTX1, RPS20P5, HNRNPA1P59, FBXO43, SAPCD2P2, AC097533.1, HLA-DPA3, CTC-421K24.1, RP11-428F18.2, ASNSP6, EIF2S3B, ZNF470, TEKT4, TMEM132C, RP11-65B23.3,
HYKK, VPS53, CICP27, CNGA3, TERB1, POC1B-GALNT4, VPS33A, HMGB1P38, SNRPD1, RP4-799P18.5, MARK2P4, RP11-366M4.14, LETMD1, PARP1P1, FBXL2, UNK, DNAJB8, GAPDHP61, ATP1B2, ERP29P1, SLC4A1, RP11-472E5.3, FRMPD1, GJD2, RP11-115M14.1,
ZNF85, MTCO1P25, NPAP1P2, ZNF486, TMEM78, ALMS1, SERF1A, ZNF676, MAPK8, CDH5, FSCB, SPATA7, R3HDM2P1, ZNF544, RPL10P5, MSNP1, RNF2, C4orf36, ITK, KYNUP2, WASHC2FP, RP11-44M6.3, TFDP3, RP11-1012A1.7, ZNF549,
KDM3A, PAGE4, PRPF39, ZNF835, RP11-354K4.1, ALOX12P1, IDO2, CCDC144A, CDC73, DROSHA, AC011515.2, PABIR3, SLC68A1, ENO1P2, PRAMEF2, FAM9C, OR51G2, TRAV1-2, ADIPOR1P1, AC005255.6, UTY, ASS1P7, EYS, RBM22P1, ACE3P,
CFAP69, WHAMMP3, CWH43, ZNF14, KRT18P57, DDX52, RP11-277I20.3, ENO1P3, SSTR2, COL6A4P2, RP11-38O23.4, RP11-206P5.1, RP11-635O16.1, CTD-2057J6.2, NAT8B, TTC23, CT45A11P, LILRB5, ZNF382, OR8G7P, RAC1P6, RP11-261C10.8, RP5-828K20.1, PHETA2, AC112198.1,
OR10AB1P, CNOT7P2, IGBP1P3, TNPO1P3, MRPL48P1, DSTNP4, ZNF385C, AC009274.6, NOC2LP2, RPL23AP93, TPRX1, CALN1, AGBL2, PCBD2, MYO15A, ATAD3C, DYNAP, SLC6A3, APOBEC3D, MAN1C1, FSAF1, CFLAR, ZSCAN12, DEFA10P, ODCP,
PCNX2, COA8, FBXW10, CCDC170, MSANTD2, FOXR2, TPTEP1, NIM1K, IGBP1P5, ZNF660, CEP57L1, ZNF445, CFL1P2, PRB4, YEATS2, RHOT1P1, PLEKHD1, CICP23, GJD4, AC013410.1, RP11-611L7.2, BRWD1, RP11-96L14.7, TMEM253, HEMK1,
TRGC2, DUX4L51, GABRA2, RUMY1, CTB-167G5.6, VN1R1, VMAC, PGBD4, RPEL1, CACNA1A, KIF4B, OR7E101P, CFAP54, GRAMD4P7, DNAJC5B, SUGT1P2, HNRNPA1P68, AP2A1, CUZD1, AC111200.2, ZP4, MSS51, RP11-357K9.2, DYNC2LI1, CLK3,
BPIFA3, KIF1A, GFOD2, WDR19, MRLN, ACSBG1, NPL, REPS2, L34079.2, METTL2B, BCO2, IL17RD, MROH7-TTC4, SYN3, RP11-175P13.3, EIF4A1P8, SLC25A45, L3MBTL4, ZNF200, PALM2AKAP2, FSIP2, RALGPS1, RP11-640N20.8, OR5BC1P, GAPDHP75,
PCDHB1, FAM90A27P, CDC37P1, SLC11A2, RPL23AP32, PLEKHA3, HSH2D, MORC4, ZNF726, RFT1, CDH8, CLEC7A, HERC5, LCLAT1, FES, LYPD5, DUSP28, SPATA3, RPGRIP1L, AL023806.1, TRIM5, LINS1, SCAF11, PARP15, TAS2R43,
RP11-568K15.1, CENPIP1, ZNF891, AC009060.1, RP11-562A8.1, KLF8, RP11-325K19.2, SLITRK5, SDHAP1, NPFFR1, SH2D3A, PKMP2, GABPB2, DPY19L2P2, TRIM72, TOGARAM2, AL049794.1, RAD51D, CYSLTR1, PDCD6IPP2, ZNF780B, CDH19, ANGEL2, CCDC144BP, RC3H1,
DPPA4, RP11-169L17.3, ZNF70, POLR1HASP, NYX, OR2T35, OR2AT4, RPL23AP34, RCC2P7, TMEM45A, CATSPERG, FAR2P2, MOG, CLIC4P1, RP11-290H9.2, RPS6KA6, HMGB3P8, LINC03042, KALRN, RP11-700P18.1, ANKS6, TRIM7, AC073065.3, CACNA1D, CACNG8

Transcription factor: ZNF850 (zinc finger protein 850)
